Gene set: broad toe
Species: Homo sapiens
Database: Harmonizome dataset HPO Gene-Disease Associations
Description: Visible increase in width of the non-hallux digit without an increase in the dorso-ventral dimension. (Human Phenotype Ontology, HP_0001837)
Link: http://compbio.charite.de/hpoweb/showterm?id=HP:0001837
Set type: phenotype
Association: gene-phenotype associations by mapping disease genes to disease phenotypes
Measurement: association by data aggregation

Genes (25):
EP300 NOG SUMF1 FGFR3 ABCC9 GPC3 FGF10 NPR2 IFT122 TWIST1 FGFR1 CREBBP EFNB1 ROR2 UBE2A BMP2 NAA10 GLI3 WNT5A SF3B4 FGFR2 MED12 FLNA BMPR1B GDF5
